# SNN

Organism: Homo sapiens
Source: miEAA, NPInter mature

microRNAs (58):
hsa-miR-219a-1-3p, hsa-miR-367-3p, hsa-miR-601, hsa-miR-3155a, hsa-miR-518a-3p, hsa-miR-4465, hsa-miR-3129-5p, hsa-miR-495-3p, hsa-miR-27b-3p, hsa-miR-92a-1-5p, hsa-miR-3145-3p, hsa-miR-4310, hsa-miR-518f-3p, hsa-miR-518e-3p, hsa-miR-518b, hsa-miR-513a-3p, hsa-miR-3185, hsa-miR-137-3p, hsa-miR-32-3p, hsa-miR-194-3p, hsa-miR-4262, hsa-miR-1297, hsa-miR-6866-3p, hsa-miR-181c-3p, hsa-miR-181a-3p,
hsa-miR-27a-3p, hsa-miR-1468-5p, hsa-miR-363-3p, hsa-miR-1225-3p, hsa-miR-545-3p, hsa-miR-4280, hsa-miR-181b-5p, hsa-miR-548c-3p, hsa-miR-26a-2-3p, hsa-miR-26b-3p, hsa-miR-582-3p, hsa-miR-5688, hsa-miR-2115-3p, hsa-miR-92b-3p, hsa-miR-132-3p, hsa-miR-199b-3p, hsa-miR-34a-3p, hsa-miR-24-2-5p, hsa-miR-489-3p, hsa-miR-3158-3p, hsa-miR-586, hsa-miR-199a-3p, hsa-miR-518d-3p, hsa-miR-512-3p, hsa-miR-25-3p,
hsa-miR-144-3p, hsa-miR-101-3p, hsa-miR-802, hsa-miR-181d-5p, hsa-miR-484, hsa-miR-4305, hsa-miR-188-3p, hsa-miR-518c-3p
